GO term: L-aspartate biosynthetic process
Species: Candida albicans SC5314
Database: Gene Ontology annotations
Description: The chemical reactions and pathways resulting in the formation of aspartate, the anion derived from aspartic acid, 2-aminobutanedioic acid.
Identifier: GO:0006532
Synonyms: aspartate anabolism; aspartate biosynthesis; aspartate formation; aspartate synthesis
Parent terms: is a aspartate metabolic process; is a aspartate family amino acid biosynthetic process; is a dicarboxylic acid biosynthetic process
Aspect: biological process
Evidence codes: IBA biological aspect of ancestor

Genes annotated directly (2):
- AAT21 (aspartate transaminase): involved in, IBA
- AAT22 (Aat22p): involved in, IBA
